Disease: Salivary duct carcinoma
Species: Homo sapiens
Database: DisGeNET, all sources
UMLS: C1301194
Class: Neoplastic Process

Score 0.1 to 0.3 (2):
- AR (androgen receptor)
- ERBB2 (erb-b2 receptor tyrosine kinase 2)

Score below 0.1, mostly text-mined (52):
- PIK3CA (phosphatidylinositol-4,5-bisphosphate 3-kinase catalytic subunit alpha)
- TP53 (tumor protein p53)
- PTEN (phosphatase and tensin homolog)
- CD274 (CD274 molecule)
- EGFR (epidermal growth factor receptor)
- ERBB3 (erb-b2 receptor tyrosine kinase 3)
- HRAS (HRas proto-oncogene, GTPase)
- HMGA2 (high mobility group AT-hook 2)
- PLAG1 (PLAG1 zinc finger)
- RET (ret proto-oncogene)
- BRAF (B-Raf proto-oncogene, serine/threonine kinase)
- BUB1B (BUB1 mitotic checkpoint serine/threonine kinase B)
- CASP10 (caspase 10)
- CCND3 (cyclin D3)
- CCNE1 (cyclin E1)
- CDK4 (cyclin dependent kinase 4)
- CDKN2A (cyclin dependent kinase inhibitor 2A)
- CRP (C-reactive protein)
- ESR1 (estrogen receptor 1)
- NR3C1 (nuclear receptor subfamily 3 group C member 1)
- FOXA1 (forkhead box A1)
- HNRNPH3 (heterogeneous nuclear ribonucleoprotein H3)
- KRAS (KRas proto-oncogene, GTPase)
- MAD2L1 (mitotic arrest deficient 2 like 1)
- MDM2 (MDM2 proto-oncogene)
- MET (MET proto-oncogene, receptor tyrosine kinase)
- MMP11 (matrix metallopeptidase 11)
- NEU1 (neuraminidase 1)
- NOS1 (nitric oxide synthase 1)
- NOS2 (nitric oxide synthase 2)
- CNOT2 (CCR4-NOT transcription complex subunit 2)
- NUMA1 (nuclear mitotic apparatus protein 1)
- PAX5 (paired box 5)
- PCNA (proliferating cell nuclear antigen)
- PIK3CB (phosphatidylinositol-4,5-bisphosphate 3-kinase catalytic subunit beta)
- PIK3CD (phosphatidylinositol-4,5-bisphosphate 3-kinase catalytic subunit delta)
- PIK3CG (phosphatidylinositol-4,5-bisphosphate 3-kinase catalytic subunit gamma)
- NECTIN1 (nectin cell adhesion molecule 1)
- TRIM27 (tripartite motif containing 27)
- CCL4 (C-C motif chemokine ligand 4)
- BSND (barttin CLCNK type accessory subunit beta)
- NCOA4 (nuclear receptor coactivator 4)
- NEURL1 (neuralized E3 ubiquitin protein ligase 1)
- PRAME (PRAME nuclear receptor transcriptional regulator)
- PELP1 (proline, glutamate and leucine rich protein 1)
- GAL (galanin and GMAP prepropeptide)
- IMPACT (impact RWD domain protein)
- RAB3IP (RAB3A interacting protein)
- SIK1 (salt inducible kinase 1)
- GLIPR1L1 (GLIPR1 like 1)
- SIK1B
- H3P10 (H3 histone pseudogene 10)
